Organism: Homo sapiens
Source: ChEA3 tissue library, heart
Content: genes co-expressed with the factor in samples of this tissue

Co-expressed genes (300):
FAM90A28P, RBPJL, PDCL2, RIT2, CRYBG2, TEX19, RP11-298C3.2, ERAS, CD164L2, PABPC1L2B, VDAC1P13, CRISP2, SLC25A3P1, VSTM2B, RAX, GH2, RHOV, MROH3P, TERT, TMEM114, KRTCAP3, MAGEA6, TUBB8B, GRB7, C1orf94,
ZIC2, NKX1-2, CPNE9, NCAN, VRTN, EPHA1, HTR3A, PALM3, LHFPL4, ADGRG5, RPS8P6, TMEM132D, MFSD6L, CLDN7, POU3F1, EIF4E1B, ARL4AP2, GUCA1A, CARMIL2, RP11-536C10.1, CYP2A13, SYT6, RP6-24A23.6, MATK, FAM220CP,
PRR35, SEMG1, DPEP3, FGF19, NGB, HTR2C, RP11-956J14.2, NANOGP2, TUBB8P6, GABRQ, POU5F1, CBLC, C2orf78, KDF1, KLRG2, SPMIP9, LARGE2, RP5-1155K23.4, UNC93B6, CRYGEP, FOXH1, DMRTB1, OR52A1, AC104131.1, RTBDN,
FOXA3, AP1M2, GNG4, SINHCAFP1, FBXL16, CLDN3, DRAXIN, DCAF12L1, NR5A1, PADI3, EPHX3, KCNK5, CKMT1A, ECEL1, FGF4, RP11-240B13.2, CRABP1, TUBB8P7, CRB3, RP11-69M1.4, L1TD1, RESP18, LRFN2, CKMT1B, C19orf84,
CLDN6, TMEM125, CD19, C1QL2, RPS24P6, DPPA2, NMU, UNC5A, NANOGP8, SPINT1, CLPSL2, RP11-88I21.1, AF165138.7, CACNG5, CYP2S1, RPLP2P1, FOXI3, SEPHS1, RP11-706O15.8, GABRA5, FBXO2, CCDC92B, RPLP0P11, NPM1P50, UTF1,
BHLHE23, TUBB2B, PRSS8, RP1-182O16.1, SMIM24, ZDHHC22, RPSAP49, KCNQ2, CFAP95, CRYGD, P2RX2, ETV4, ZFP42, KLK13, HTR6, AC092933.3, AC005077.7, AC009413.2, MSX2P1, TUBB8, NUTM1, KLK8, GAB4, KREMEN2, CALR3,
RP11-356M20.1, RPL17P11, ZNF296, TP73, ACTL6B, HNRNPA1P74, RP11-168P6.2, RASAL1, KCNG3, AC092569.2, BHLHA9, SPANXC, GRM4, GALNT3, RTP1, RP1-146I3.1, CORO2A, SLC32A1, ZDHHC19, AC072052.7, CTD-2545M3.6, PYDC1, RP11-77P16.1, DAZL, NRADDP,
GLDC, USP44, LGALS7B, CALB1, BTF3P7, RTN4R, AC144838.3, EEF1A1P34, NLRP7, SP9, RPS15AP9, RPL7AP38, OR7E163P, SOX2, AADACL3, CRIPTO3, KIF5A, GPR143, ZIC3, PMAIP1, LSR, NRBF2P3, BNIP3P9, GDAP1L1, NKX2-4,
GRHL3, CRYGN, H2BW1, CYP26A1, CTC-458A3.1, PYY, FAM131B, RPRM, ZSCAN10, CAPG, CTB-88F18.3, GAPDHP74, RP11-640N20.6, RP11-329A14.2, NELL2, PMPCAP1, LIN28A, LPAR2, RPLP0, FAM120A2P, SULT4A1, HMGA1, RPL7P5, RPS6KA1, DENND1C,
CDX4, CST5, DGAT2L7P, PRSS41, SNCB, FOXJ1, SEPTIN7P8, RAB19, TAAR3P, PTPRZ1, TDRD5, RPL12P17, FCHO1, SEPTIN14P1, ZNF581, RP11-672L10.5, DPPA5, CARMIL3, RP1-15D7.1, KRT75, RAB38, RP11-65B23.3, PDZD4, ALPG, CRIPTO,
OR8B6P, RP11-555K12.2, FA2H, TUBB7P, TOP1MT, FOXB1, PKMP4, ANO9, MAD2L2, CFL1P4, FNDC11, PKMYT1, PLA2G3, CNMD, DPPA3, RPSAP28, GLT6D1, MAGEA9, SOX15, ABHD12B, PTMAP3, HCG4P8, RPL13P, RPL13A, GSTM3P1,
ZNF165, MAGEA4, FTLP14, RPL10L, TMEFF1, CLIC1P1, RP11-440K22.1, SPDYC, YBX1P6, TSGA10IP, KLHDC7A, RP11-166J22.1, VASH2, RPL21P13, HMGA1P1, SUSD3, RP11-126D17.1, RP11-179H18.5, MEIOB, RPL12P21, TFAP2C, RP11-543B16.2, ATP4A, RPL12P32, RP11-104D3.2

Transcription factor: LHX5 (LIM homeobox 5)
